Organism: Homo sapiens
Source: ChEA3 tissue library, muscle
Content: genes co-expressed with the factor in samples of this tissue

Co-expressed genes (300):
HOXC13, HOXC11, CPPED1, SIX2, ALOX15B, ALPL, ERFE, PLEKHA6, LCE3D, EN2, KRT8P14, PTGER2, FERMT3, DEPDC7, ASS1, TMT1B, APOA5, DLX3, GPRIN1, MYOD1, RNF39, VAX2, TCHH, RP11-183G22.1, HCN2,
ALDH1A1, HAS1, RP1-302G2.5, RP11-740N7.4, LSP1, BCL2L1, CD82, GARIN1B, CCND1, PRELID1, PON2, TRAV8-1, ALDH3B1, PPM1F, RPE65, NXPE2, GJA8, CAV1, PRKD1, PGF, CCND3, TLR7, ERCC2, RP5-837M10.1, DLX4,
HOXC6, NME1-NME2, POLA2, RPL7A, KRT9, HOXC4, KRT81, PDIA2, IQCJ-SCHIP1, CABYR, RP11-550F7.1, FAM178B, NRXN2, PYGL, PPP1R14B, ADRA2C, ADARB1, NKX2-2, CUZD1, UBE2SP2, STMN3, PLIN3, SARDH, RPS2, PDLIM4,
RTL3, ZNF668, LCE2A, CDH4, GOLGA8EP, CCDC137, SEMA6B, ZWINT, HOXB6, ITGA5, PAICS, JAKMIP1, SLBP, EMB, LYPD6B, LCE3A, CHRNA1, GPR153, TNFSF4, APOC1, SNRPB, GGT5, HNRNPA3P12, DYNC2I2, RP11-424C20.2,
PPP2R2C, BIRC5, SAMD5, PRR7, NUF2, CDC45, EFHD2, PORCN, NCAPG2, FYN, RPL7L1, DBH, WDR5, PSRC1, TBC1D2, TTLL12, AK2, RP1-34B20.4, CA7, LDLRAD3, RNASEH2A, PROSER2, RPSA, RRP1B, SLX9,
NCAPD3, SLC35B4, SIGMAR1, GNAT1, THEM7P, DUSP4, BYSL, EIF5A, IL21R, ANXA2P3, HOXA11, RUMY4, APOBEC3B, ASF1B, FOXM1, AC022210.2, ACOT7, PPIA, MYEOV, TK1, CST6, RP11-166N6.1, RTN1, POLH, GLIS1,
CDCA5, PKMYT1, TGFBRAP1, STC2, RPS2P5, SPACA3, KB-1683C8.1, IL20, MRTO4, CAVIN2, MYBL2, PACC1, SOX8, PFN1, TRBV12-3, NSF, FAM24B, TG, RUNX2, PANX3, EIF3D, SLC31A2, RPS2P7, TIMELESS, ABHD14B,
DKK1, UTP18, RUVBL1, RUMY2, MIS18A, NCAPH, CDC6, KPRP, RPS24, TRBV12-4, IRAK1, FANCA, CDH15, NOP2, FADS3, KRTAP1-5, NNMT, AC022182.2, DCLRE1B, CCT8, MYCBP, RAD54L, CCT7, SAE1, ISL2,
C9orf40, TOP1MT, ENTR1, RECQL4, DDX27, NPAS1, BUB3, TRIP13, VAMP8, ANP32B, MAD2L1, PCBP3, CDC7, RPL18, GINS2, PRKCD, SEMA7A, RUMY1, E2F1, RRM2, PCNA, NIBAN2, PES1, EME1, MCM7,
SSB, CTPS1, NME1, PRELID1P1, FTSJ1, RRP7A, APEX2, B3GAT3, PBK, TCP1, KCNH1, MTFR2, CENPW, STK32C, TUBA1B, SENP3, NKRF, TICRR, LMNB2, BORA, TGFBR2, JAM3, NHERF1, CENPU, BCAR3,
OR10A6, ABCF2, PRC1, S100A2, GSS, GART, RAD51AP1, UCK2, UTS2R, EXO1, ANXA2, CATSPER1, NAT10, UTP14A, YWHAE, HMGB3P7, FANCI, RSU1P1, FBXO5, XRCC6, BLM, EEF2, RPL5P31, HDAC1, GIPC3,
ZWILCH, DSCC1, CENPM, RP11-295K3.1, DEPDC1B, TACC3, CYSRT1, RFC3, HPRT1, ANTXR1, PAPSS1, UNC93B1, SH3GL1, CDKN3, VKORC1, WNT5B, SSTR5, FEN1, KRTAP2-3, U2AF2, MAP7D2, CCT4, AATF, GRWD1, MCM10

Transcription factor: HOXC12 (homeobox C12)
